4-(2-Aminoethyl)benzenesulfonamide
Homo sapiens, DSigDB

Evidence: PubChem bioassay activity

Targets (3):
- PABPC1 (poly(A) binding protein cytoplasmic 1)
- TRHR (thyrotropin releasing hormone receptor)
- EIF4H (eukaryotic translation initiation factor 4H)
